GO term: ATP-dependent polydeoxyribonucleotide 5'-hydroxyl-kinase activity
Species: Candida albicans SC5314
Database: Gene Ontology annotations
Description: Catalysis of the reaction: ATP + 5'-dephospho-DNA = ADP + 5'-phospho-DNA.
Identifier: GO:0046404
Synonyms: ATP-dependent DNA kinase activity
Parent terms: is a ATP-dependent polynucleotide 5'-hydroxyl-kinase activity
Aspect: molecular function
Evidence codes: IBA biological aspect of ancestor

Genes annotated directly (1):
- CAALFM_C202290CA (polynucleotide 3'-phosphatase): enables, IBA
